Nr0b2 (nuclear receptor subfamily 0, group B, member 2)
Mus musculus, TransmiR v3, ChIP-seq

Level 1: binding at a predicted promoter (4):
- mmu-mir-5119
- mmu-mir-101c
- mmu-mir-692-3
- mmu-mir-6236
